Organism: Caenorhabditis elegans
Source: Alliance of Genome Resources disease annotations
Evidence codes: IEA electronic annotation

Associated genes (1):
- Y62E10A.13 (Phosphoserine phosphatase): implicated via orthology, IEA based on PSPH (Hsa)

Disease: PSPH deficiency
A serine deficiency that has material basis in deficiency of phosphoserine phosphatase impeding the synthesis of L-serine.
Identifier: DOID:0050724
Synonyms: DEFICIENCY OF PHOSPHOSERINE PHOSPHATASE; phosphoserine phosphatase deficiency; PSPHD; PSPH-RELATED CONDITION
Parent terms: is a serine deficiency; is a Growth Disorders; is a Psychomotor Disorders
